Blautia hydrogenotrophica DSM 10507: curated Gene Ontology annotations
Source: UniProt-GOA
Evidence codes: EXP inferred from experiment

hydroxypyruvate reductase (NADH) activity (molecular function, GO:0008465)
- hpr (Hydroxypyruvate reductase): enables, EXP PMID:29867142
